Organism: Homo sapiens
Source: Probes & Drugs

Targets (8):
- HTT (huntingtin): biochemical pActivity 5.25
- KMT2A (lysine methyltransferase 2A): biochemical pActivity 4.4
- MEN1 (menin 1): biochemical pActivity 4.4
- NPC1 (NPC intracellular cholesterol transporter 1): biochemical pActivity 5.5
- POLB (DNA polymerase beta): biochemical pActivity 4.4
- RAB9A (RAB9A, member RAS oncogene family): biochemical pActivity 5.4
- RORC (RAR related orphan receptor C): biochemical pActivity 5.55
- SMN1 (survival of motor neuron 1, telomeric): biochemical pActivity 5.1

Compound: PD242079
